multiple synostoses syndrome 3
Xenopus tropicalis, Alliance of Genome Resources disease annotations

A multiple synostoses syndrome that is characterized by multiple joint fusions, usually commencing in the hands, conductive deafness, and characteristic facial features, including a broad, tubular-shaped nose and a thin upper vermilion and that has material basis in heterozygous mutation in the FGF9 gene on chromosome 13q12.

Identifier: DOID:0081319
Synonyms: FGF9-RELATED CONDITION; SYNS3
Parent terms: is a multiple synostoses syndrome
Evidence codes: IEA electronic annotation

Associated genes (1):
- fgf9 (fibroblast growth factor 9): implicated via orthology, IEA based on FGF9 (Hsa)
